Compound: DASATINIB ANHYDROUS
Species: Homo sapiens
Database: DGIdb

Targets (75):
- ABCB1 (ATP binding cassette subfamily B member 1): CIViC
- ABCG2 (ATP binding cassette subfamily G member 2 (JR blood group)): PharmGKB
- ABI1 (abl interactor 1): PharmGKB
- ABL1 (ABL proto-oncogene 1, non-receptor tyrosine kinase): inhibitor; CGI, CIViC, COSMIC, ChEMBL, DoCM, FDA, GuideToPharmacology, JAX-CKB, MyCancerGenome, MyCancerGenomeClinicalTrial, OncoKB, PharmGKB, TALC, TEND, TTD, TdgClinicalTrial
- ABL2 (ABL proto-oncogene 2, non-receptor tyrosine kinase): CIViC, TEND, TdgClinicalTrial
- ACVR1 (activin A receptor type 1): DTC
- APC (APC regulator of Wnt signaling pathway): JAX-CKB
- AR (androgen receptor): DTC
- ARID1A (AT-rich interaction domain 1A): CIViC, JAX-CKB
- AURKB (aurora kinase B): DTC
- AXL (AXL receptor tyrosine kinase): DTC
- BCR (BCR activator of RhoGEF and GTPase): inhibitor; ChEMBL, FDA, PharmGKB, TALC
- BLK (BLK proto-oncogene, Src family tyrosine kinase): inhibitor; ChEMBL
- BRAF (B-Raf proto-oncogene, serine/threonine kinase): inhibitor; CGI, DoCM, JAX-CKB, MyCancerGenomeClinicalTrial
- BRCA2 (BRCA2 DNA repair associated): CIViC
- BTK (Bruton tyrosine kinase): DTC
- CBL (Cbl proto-oncogene): CGI, DoCM
- CDC42BPA (CDC42 binding protein kinase alpha): DTC
- CRKL (CRK like proto-oncogene, adaptor protein): CIViC
- CSF1R (colony stimulating factor 1 receptor): inhibitor; TALC
- CSF3R (colony stimulating factor 3 receptor): CGI, JAX-CKB
- DDR2 (discoidin domain receptor tyrosine kinase 2): inhibitor; CGI, CIViC, DoCM, MyCancerGenomeClinicalTrial
- DYRK3 (dual specificity tyrosine phosphorylation regulated kinase 3): DTC
- EPHA2 (EPH receptor A2): inhibitor; CGI, ChEMBL, DTC, DoCM, MyCancerGenomeClinicalTrial, TEND, TdgClinicalTrial
- ERBB2 (erb-b2 receptor tyrosine kinase 2): DTC
- ERBB4 (erb-b2 receptor tyrosine kinase 4): DTC
- ESR1 (estrogen receptor 1): CIViC
- FES (FES proto-oncogene, tyrosine kinase): DTC
- FGFR1 (fibroblast growth factor receptor 1): DTC
- FGFR3 (fibroblast growth factor receptor 3): DTC, JAX-CKB
- FGR (FGR proto-oncogene, Src family tyrosine kinase): inhibitor; ChEMBL
- FRK (fyn related Src family tyrosine kinase): inhibitor; ChEMBL
- FYN (FYN proto-oncogene, Src family tyrosine kinase): inhibitor; ChEMBL, TEND, TTD, TdgClinicalTrial
- GMNN (geminin DNA replication inhibitor): DTC
- HCK (HCK proto-oncogene, Src family tyrosine kinase): inhibitor; ChEMBL, DTC
- HRAS (HRas proto-oncogene, GTPase): JAX-CKB
- IDH1 (isocitrate dehydrogenase (NADP(+)) 1): CGI, CIViC, JAX-CKB
- IDH2 (isocitrate dehydrogenase (NADP(+)) 2): CGI
- IRAK4 (interleukin 1 receptor associated kinase 4): DTC
- JAK2 (Janus kinase 2): DTC
- KDR (kinase insert domain receptor): DTC
- KIT (KIT proto-oncogene, receptor tyrosine kinase): inhibitor; CGI, CIViC, CancerCommons, ChEMBL, DoCM, JAX-CKB, MyCancerGenomeClinicalTrial, TALC, TEND, TdgClinicalTrial
- KRAS (KRas proto-oncogene, GTPase): CIViC
- LCK (LCK proto-oncogene, Src family tyrosine kinase): inhibitor; ChEMBL, TEND, TTD, TdgClinicalTrial
- LIMK1 (LIM domain kinase 1): DTC
- LYN (LYN proto-oncogene, Src family tyrosine kinase): inhibitor; CIViC, ChEMBL
- MAP2K1 (mitogen-activated protein kinase kinase 1): DTC
- MAP2K2 (mitogen-activated protein kinase kinase 2): DTC
- MAP3K10 (mitogen-activated protein kinase kinase kinase 10): DTC
- MAP3K20 (mitogen-activated protein kinase kinase kinase 20): DTC
- MAP4K5 (mitogen-activated protein kinase kinase kinase kinase 5): DTC
- MAPK14 (mitogen-activated protein kinase 14): DTC
- MINK1 (misshapen like kinase 1): DTC
- NF1 (neurofibromin 1): CGI
- PDGFRA (platelet derived growth factor receptor alpha): CGI, CIViC, DTC, DoCM, OncoKB
- PDGFRB (platelet derived growth factor receptor beta): inhibitor; CIViC, ChEMBL, DTC, MyCancerGenomeClinicalTrial, TALC, TEND, TdgClinicalTrial
- PIK3CA (phosphatidylinositol-4,5-bisphosphate 3-kinase catalytic subunit alpha): JAX-CKB
- PKN2 (protein kinase N2): DTC
- PLK4 (polo like kinase 4): DTC
- PPARD (peroxisome proliferator activated receptor delta): DTC
- PTK6 (protein tyrosine kinase 6): DTC
- SIK1 (salt inducible kinase 1): inhibitor; GuideToPharmacology
- SIK2 (salt inducible kinase 2): inhibitor; DTC, GuideToPharmacology
- SIK3 (SIK family kinase 3): inhibitor; GuideToPharmacology
- SLK (STE20 like kinase): DTC
- SMAD3 (SMAD family member 3): DTC
- SRC (SRC proto-oncogene, non-receptor tyrosine kinase): inhibitor; CancerCommons, ChEMBL, DTC, GuideToPharmacology, TALC, TEND, TTD, TdgClinicalTrial
- SRMS (src-related kinase lacking C-terminal regulatory tyrosine and N-terminal myristylation sites): inhibitor; ChEMBL, DTC
- STAT5B (signal transducer and activator of transcription 5B): TEND, TdgClinicalTrial
- SYK (spleen associated tyrosine kinase): DTC
- TAOK1 (TAO kinase 1): DTC
- TEC (tec protein tyrosine kinase): DTC
- TET2 (tet methylcytosine dioxygenase 2): JAX-CKB
- TNK2 (tyrosine kinase non receptor 2): DTC
- YES1 (YES proto-oncogene 1, Src family tyrosine kinase): inhibitor; ChEMBL, DTC, TEND, TdgClinicalTrial
